Organism: Homo sapiens
Source: KEA3, GTEx.coexp library
Content: genes co-expressed with the kinase across GTEx samples

Co-expressed genes (300):
ABHD8, ABI2, ACTR3B, ADGRB1, ADGRB2, ADGRB3, AGAP1, AJAP1, AK5, ANKS1B, APBA1, APC2, ARF3, ARHGEF26-AS1, ARL3, ARNT2, ASIC1, ASPHD1, ASPNAT, ASTN1, ATAT1, ATCAY, ATL1, ATP6V0E2, B3GAT1,
B4GALNT4, B4GAT1, BAALC, BAIAP2-DT, BEX1, BEX2, BEX4, BRD3OS, BRINP1, BRINP2, BRSK1, C12orf76, C1QTNF4, C2orf80, CA11, CACNG3, CACNG7, CADM2, CADM4, CALM3, CAMK1G, CASKIN1, CCDC106, CDIP1, CDK5,
CDK5R1, CDK5R2, CELF4, CELF5, CEND1, CEP15, CHN1, CHRNB2, CHST1, CHST10, CIT, CLIP2, CLIP3, CORO2B, CPE, CPLX1, CPNE6, CPT1C, CRMP1, CSMD1, CSMD2, CSMD3, CSPG5, CSRNP3, CSTPP1,
CTNNA2, CTNND2, CTXN2, CYP46A1, DCLK2, DCTN1-AS1, DCX, DLG2, DLG4, DLGAP2, DLGAP3, DLL3, DNAL1, DPF1, DPP10, DPYSL2, DSCAM, EFR3B, ELFN2, EPB41L1, EPHX4, FAIM2, FAM107A, FAM168A, FAM169A,
FAM171A1, FAM171A2, FAM171B, FAM81A, FBLL1, FBXL16, FBXO2, FBXO41, FMN2, FOXG1, FRRS1L, FSD1, FXYD7, GABBR1, GABRA2, GABRB3, GDAP1, GDAP1L1, GDF1, GDI1, GET1, GNAO1, GNB1, GNG3, GPM6B,
GPR37L1, GRIA2, GRIA3, GRID1, GRIN1, GRIN2B, GRM3, HCN2, HEPACAM, HHIPL1, HSD11B1L, IDS, ITPK1, JAKMIP1, JAKMIP2, JPH3, JPH4, KBTBD11, KCNF1, KCNH3, KCNIP1, KCNIP4, KCNK4, KCNMB4, KCNQ3,
KIAA0319, KIF1A, KIF3C, KIF5A, KIRREL3, LANCL2, LGI1, LGI3, LIN28B-AS1, LINC00641, LINC01122, LMTK3, LRRC4B, LRRC4C, LRRC7, LRRTM1, LRRTM2, LRRTM3, LRRTM4, LSAMP, LYRM9, MAGEE1, MAGI2, MAP1A, MAP3K10,
MAP6, MAPK10, MCF2L2, MED29, MGAT3, MGAT5B, MIR9-2HG, MMP17, MORN4, MT3, MYT1L, NALF1, NAT14, NCAM2, NCAN, NDP, NDRG2, NECAB1, NECAB2, NGRN, NLGN3, NORAD, NOVA2, NPAS3, NR2E1,
NRCAM, NRG3, NRSN1, NRSN2, NRXN1, NSF, NYAP1, OMG, PACSIN1, PALM, PANTR1, PCDH9, PCYT1B, PDZD4, PHACTR3, PHYHIPL, PIANP, PLPPR4, PLPPR5, PNMA2, PNMA8B, POU3F2, POU3F3, PPFIA2, PPP1R16B,
PPP2R2B, PPP2R2C, PPP3R1, PREPL, PRKACB, PRKAR1B, PRNP, PRRT3, PSD, PTPRA, PTPRN2, RAB39B, RAB3A, RAB40B, RAB6B, RAP2A, RASGEF1A, REEP2, RGS7, RIMS4, RNF208, RNFT2, RUNDC3A, SCAMP5, SCD5,
SCG3, SEPTIN3, SEPTIN5, SERP2, SH2D5, SHISA7, SLC1A2, SLC22A17, SLC25A23, SLC35F1, SLC6A1, SLC9A6, SLITRK2, SLITRK5, SMIM45, SNN, SNPH, SNTG1, SNX32, SORCS3, SOX2, STK32C, STMN3, SYT11, SYT5,
TAFA5, TAGLN3, TCEAL2, TERF2IP, THRA, TMEM121, TMEM132A, TMEM132B, TMEM179, TMEM271, TMEM59L, TMOD2, TPPP, TSPAN7, TTBK1, TTYH1, USP11, VAMP2, VSTM2B, VXN, WSB2, YWHAE, ZDHHC22, ZNF365, ZNF428

Kinase: NIM1K (NIM1 serine/threonine protein kinase)
